Organism: Xenopus tropicalis
Source: Alliance of Genome Resources disease annotations
Evidence codes: IEA electronic annotation

Associated genes (16):
- bbs1: implicated via orthology, IEA based on BBS1 (Hsa), bbs-1 (Cel), bbs1 (Dre)
- bbs10: implicated via orthology, IEA based on BBS10 (Hsa)
- bbs2: implicated via orthology, IEA based on BBS2 (Hsa), bbs-2 (Cel), bbs2 (Dre)
- bbs4: implicated via orthology, IEA based on bbs-4 (Cel)
- bbs5: implicated via orthology, IEA based on BBS5 (Hsa), bbs-5 (Cel)
- bbs7: implicated via orthology, IEA based on BBS7 (Hsa), osm-12 (Cel)
- bbs9: implicated via orthology, IEA based on BBS9 (Hsa), bbs-9 (Cel)
- ccdc28b (coiled-coil domain containing 28B): implicated via orthology, IEA based on CCDC28B (Hsa)
- cep131 (centrosomal protein 131kDa): implicated via orthology, IEA based on cep131 (Dre)
- mkks (MKKS centrosomal shuttling protein): implicated via orthology, IEA based on MKKS (Hsa)
- mks1: implicated via orthology, IEA based on MKS1 (Hsa)
- nphp1 (nephronophthisis 1 (juvenile)): implicated via orthology, IEA based on NPHP1 (Hsa)
- scaper (S-phase cyclin A-associated protein in the ER): implicated via orthology, IEA based on ssp3 (Dme)
- tbc1d32 (TBC1 domain family member 32): implicated via orthology, IEA based on Tbc1d32 (Mmu)
- tmem67 (transmembrane protein 67): implicated via orthology, IEA based on TMEM67 (Hsa)
- ttc8 (tetratricopeptide repeat domain 8): implicated via orthology, IEA based on bbs-8 (Cel); IEA based on TTC8 (Hsa)

Further genes annotated to more specific terms (10):
bbs12, cct5, cep290, cfap418, ift172, ift27, ift74, lztfl1, sdccag8, wdpcp

Disease: Bardet-Biedl syndrome
A syndrome that results from mutations in multiple BBS genes affecting cellular cilia structure or function (ciliopathy) resulting in variable presentation and characterized principally by obesity, retinitis pigmentosa, vision loss, polydactyly, mental retardation, hypogonadism, and renal failure in some cases.
Identifier: DOID:1935
Parent terms: is a autosomal recessive disease; is a ciliopathy; is a hypothalamic disease; is a syndrome
Child terms with annotated genes: Bardet-Biedl syndrome 20 (1); Bardet-Biedl syndrome 21 (1); Bardet-Biedl syndrome 22 (1); Bardet-Biedl syndrome 1 (2); Bardet-Biedl syndrome 2 (1); Bardet-Biedl syndrome 4 (1); Bardet-Biedl syndrome 5 (1); Bardet-Biedl syndrome 6 (1); Bardet-Biedl syndrome 7 (1); Bardet-Biedl syndrome 8 (1); Bardet-Biedl syndrome 9 (1); Bardet-Biedl syndrome 10 (2); Bardet-Biedl syndrome 12 (1); Bardet-Biedl syndrome 13 (1); Bardet-Biedl syndrome 14 (2); Bardet-Biedl syndrome 15 (1); Bardet-Biedl syndrome 16 (1); Bardet-Biedl syndrome 17 (1); Bardet-Biedl syndrome 19 (1)
